GO term: L-amino acid transport
Species: Gallus gallus
Database: Gene Ontology annotations
Description: The directed movement of L-enantiomer amino acids into, out of or within a cell, or between cells, by means of some agent such as a transporter or pore.
Identifier: GO:0015807
Parent terms: is a amino acid transport; is a carboxylic acid transport; is a nitrogen compound transport
Child terms with annotated genes: L-glutamine transport (3); L-alanine transport (3); L-cystine transport (5); L-leucine transport (7); proline transport (7); L-serine transport (3); tyrosine transport (4); L-cysteine transport (3); L-glutamate import (16); L-lysine transport (7); L-histidine transport (2); L-alpha-amino acid transmembrane transport (41)
Aspect: biological process
Evidence codes: IEA electronic annotation

Genes annotated directly (1):
- SLC7A1 (solute carrier family 7 member 1): involved in, IEA

Further genes annotated to more specific terms (50):
- ARL6IP5 (ADP ribosylation factor like GTPase 6 interacting protein 5)
- CGTL (cystine/glutamate transporter-like)
- CTNS (cystinosin, lysosomal cystine transporter)
- LACAAT2L (low affinity cationic amino acid transporter 2-like)
- LLGL2 (LLGL2, scribble cell polarity complex component)
- LOC421965 (B(0,+)-type amino acid transporter 1-like)
- LOC428322 (excitatory amino acid transporter 5-like)
- MFSD12 (major facilitator superfamily domain containing 12)
- PQLC2 (PQ loop repeat containing 2)
- SFXN3 (sideroflexin 3)
- SLC15A4 (solute carrier family 15 member 4)
- SLC16A10 (solute carrier family 16 member 10)
- SLC16A2 (solute carrier family 16 member 2)
- SLC17A8 (solute carrier family 17 member 8)
- SLC1A1 (solute carrier family 1 member 1)
- SLC1A2 (solute carrier family 1 member 2)
- SLC1A3 (solute carrier family 1 member 3)
- SLC1A4 (solute carrier family 1 member 4)
- SLC1A6 (solute carrier family 1 (high affinity aspartate/glutamate transporter), member 6)
- SLC1A7 (solute carrier family 1 member 7)
- SLC25A12 (solute carrier family 25 member 12)
- SLC25A22 (solute carrier family 25 member 22)
- SLC25A26 (solute carrier family 25 member 26)
- SLC25A29 (solute carrier family 25 member 29)
- SLC36A4 (solute carrier family 36 member 4)
- SLC38A1 (solute carrier family 38 member 1)
- SLC38A10 (solute carrier family 38 member 10)
- SLC38A11 (solute carrier family 38 member 11)
- SLC38A2 (solute carrier family 38 member 2)
- SLC38A4 (solute carrier family 38 member 4)
- SLC38A6 (solute carrier family 38 member 6)
- SLC38A8 (solute carrier family 38 member 8)
- SLC3A1 (solute carrier family 3 member 1)
- SLC43A2 (solute carrier family 43 member 2)
- SLC6A15 (solute carrier family 6 member 15)
- SLC6A17 (solute carrier family 6 member 17)
- SLC6A20 (solute carrier family 6 member 20)
- SLC7A10 (solute carrier family 7 member 10)
- SLC7A11 (solute carrier family 7 member 11)
- SLC7A13 (solute carrier family 7 member 13)
- SLC7A2 (solute carrier family 7 member 2)
- SLC7A3 (solute carrier family 7 member 3)
- SLC7A4 (solute carrier family 7 member 4)
- SLC7A5 (solute carrier family 7 member 5)
- SLC7A6 (solute carrier family 7 member 6)
- SLC7A7 (solute carrier family 7 member 7)
- SLC7A9 (solute carrier family 7 member 9)
- SLCO3A1 (solute carrier organic anion transporter family member 3A1)
- TTYH3 (tweety family member 3)
- VPS54 (VPS54 subunit of GARP complex)
